Organism: Homo sapiens
Source: Human Protein Atlas (part 3 of 4)

Genes, continued:
MANBA MANEA MANEAL MANSC1 MAOA MAP10 MAP1A MAP1B MAP1LC3A MAP1LC3B MAP1LC3B2 MAP1LC3C MAP1S MAP2 MAP2K1 MAP2K2 MAP2K3 MAP2K4 MAP2K5 MAP2K6 MAP2K7 MAP3K10 MAP3K11 MAP3K12 MAP3K13
MAP3K14 MAP3K15 MAP3K19 MAP3K2 MAP3K20 MAP3K21 MAP3K3 MAP3K4 MAP3K5 MAP3K6 MAP3K7 MAP3K7CL MAP3K8 MAP3K9 MAP4 MAP4K1 MAP4K2 MAP4K3 MAP4K4 MAP4K5 MAP6 MAP6D1 MAP7 MAP7D1 MAP7D2
MAP7D3 MAP9 MAPDA MAPK1 MAPK10 MAPK11 MAPK12 MAPK13 MAPK14 MAPK15 MAPK1IP1L MAPK3 MAPK4 MAPK6 MAPK7 MAPK8 MAPK8IP1 MAPK8IP2 MAPK8IP3 MAPK9 MAPKAP1 MAPKAPK3 MAPKAPK5 MAPKBP1 MAPRE1
MAPRE2 MAPRE3 MAPT MARCHF1 MARCHF10 MARCHF11 MARCHF2 MARCHF3 MARCHF6 MARCHF7 MARCHF8 MARCKS MARCKSL1 MARCO MARCOL MARF1 MARK1 MARK2 MARK3 MARK4 MARS1 MARS2 MARVELD2 MARVELD3 MASP1
MAST1 MAST3 MAST4 MASTL MAT1A MAT2A MAT2B MATCAP1 MATCAP2 MATK MATN2 MATR3 MAU2 MAX MAZ MB MB21D2 MBD1 MBD2 MBD3 MBD3L1 MBD3L2 MBD3L2B MBD3L3 MBD3L4
MBD3L5 MBD4 MBD5 MBD6 MBIP MBLAC1 MBLAC2 MBNL1 MBNL2 MBNL3 MBP MBTD1 MBTPS1 MCAT MCC MCCC1 MCCC2 MCCD1 MCEE MCF2 MCF2L MCF2L2 MCFD2 MCIDAS MCL1
MCM10 MCM2 MCM3 MCM3AP MCM4 MCM5 MCM6 MCM7 MCM8 MCM9 MCMBP MCMDC2 MCPH1 MCRIP1 MCRIP2 MCRS1 MCTP1 MCTP2 MCTS1 MCTS2 MCU MCUR1 MDC1 MDFI MDFIC
MDFIC2 MDGA1 MDGA2 MDH1 MDH1B MDH2 MDM2 MDM4 MDN1 MDP1 ME1 ME2 ME3 MEA1 MEAF6 MEAK7 MECOM MECP2 MECR MED1 MED10 MED11 MED12 MED12L MED13
MED13L MED14 MED15 MED16 MED17 MED18 MED19 MED20 MED21 MED22 MED23 MED24 MED25 MED26 MED27 MED28 MED29 MED30 MED31 MED4 MED6 MED7 MED8 MED9 MEDAG
MEF2A MEF2B MEF2C MEF2D MEFV MEGF10 MEGF11 MEGF6 MEGF8 MEI1 MEI4 MEIG1 MEIKIN MEIOB MEIOC MEIOSIN MEIS1 MEIS2 MEIS3 MELK MELTF MEMO1 MEN1 MEOX1 MEOX2
MEPCE MEPE MERTK MESD MESP1 MESP2 MEST MET METAP1 METAP1D METAP2 METRN METRNL METTL1 METTL13 METTL14 METTL15 METTL16 METTL17 METTL18 METTL21A METTL21C METTL22 METTL23 METTL25
METTL25B METTL26 METTL27 METTL2A METTL2B METTL3 METTL4 METTL5 METTL6 METTL8 METTL9 MEX3A MEX3B MEX3C MEX3D MFAP1 MFAP3 MFAP3L MFAP5 MFF MFGE8 MFHAS1 MFN1 MFN2 MFNG
MFRP MFSD1 MFSD12 MFSD6 MGA MGAT1 MGAT2 MGAT3 MGAT4A MGAT4B MGAT4D MGAT5B MGLL MGME1 MGMT MGP MGRN1 MGST2 MIA2 MIB1 MIB2 MICA MICAL1 MICAL2 MICAL3
MICALL1 MICALL2 MICOS10 MICOS13 MICU1 MICU2 MICU3 MID1 MID1IP1 MID2 MIDEAS MIDN MIEF1 MIEN1 MIER1 MIER2 MIER3 MIF MIF4GD MIIP MILR1 MIMS1 MIMS2 MINDY1 MINDY2
MINDY3 MINDY4 MINDY4B MINK1 MINPP1 MIOS MIOX MIPEP MIPOL1 MIS12 MIS18A MIS18BP1 MISFA MISO1 MISP MISP3 MITD1 MITF MIURF MIX23 MIXL1 MKI67 MKKS MKLN1 MKNK1
MKNK2 MKRN1 MKRN2 MKRN2OS MKRN3 MKS1 MKX MLDHR MLEC MLF1 MLF2 MLH1 MLH3 MLIP MLKL MLLT1 MLLT10 MLLT11 MLLT3 MLLT6 MLPH MLST8 MLX MLXIP MLXIPL
MLYCD MMAA MMAB MMACHC MMADHC MME MMEL1 MMGT1 MMP14 MMP15 MMP16 MMP17 MMP2 MMP21 MMP23B MMP24OS MMP26 MMP27 MMP28 MMP3 MMP8 MMRN1 MMRN2 MMS19 MMS22L
MMUT MN1 MNAT1 MND1 MNDA MNMIP1 MNS1 MNT MNX1 MOAP1 MOB1A MOB1B MOB2 MOB3A MOB3B MOB3C MOB4 MOBP MOCOS MOCS1 MOCS2 MOCS3 MOGAT2 MOGS MOK
MON1A MON1B MON2 MORC1 MORC2 MORC3 MORC4 MORF4L1 MORF4L2 MORN1 MORN2 MORN3 MORN4 MORN5 MOS MOSPD1 MOSPD2 MOV10 MOV10L1 MOXD1 MPC1 MPC2 MPDU1 MPDZ MPG
MPHOSPH10 MPHOSPH6 MPHOSPH8 MPHOSPH9 MPI MPIG6B MPL MPLKIP MPND MPO MPP1 MPP2 MPP3 MPP4 MPP7 MPPE1 MPPED1 MPPED2 MPRIP MPST MPV17 MPV17L MPZ MPZL1 MPZL3
MR1 MRAS MRC2 MRE11 MREG MRFAP1 MRFAP1L1 MRFAP1L2 MRGBP MRGPRF MRI1 MRLN MRM1 MRM2 MRM3 MRNIP MRO MROH1 MROH2A MROH2B MROH5 MROH6 MROH7 MROH8 MROH9
MRPL1 MRPL10 MRPL11 MRPL12 MRPL13 MRPL14 MRPL15 MRPL16 MRPL17 MRPL18 MRPL19 MRPL2 MRPL20 MRPL21 MRPL22 MRPL23 MRPL24 MRPL27 MRPL28 MRPL3 MRPL30 MRPL32 MRPL33 MRPL34 MRPL35
MRPL36 MRPL37 MRPL38 MRPL39 MRPL4 MRPL40 MRPL41 MRPL42 MRPL43 MRPL44 MRPL45 MRPL46 MRPL47 MRPL48 MRPL49 MRPL50 MRPL51 MRPL52 MRPL53 MRPL54 MRPL55 MRPL57 MRPL58 MRPL9 MRPS10
MRPS11 MRPS12 MRPS14 MRPS15 MRPS16 MRPS17 MRPS18A MRPS18B MRPS18C MRPS2 MRPS21 MRPS22 MRPS23 MRPS24 MRPS25 MRPS26 MRPS27 MRPS28 MRPS30 MRPS31 MRPS33 MRPS34 MRPS35 MRPS5 MRPS6
MRPS7 MRPS9 MRRF MRTFA MRTFB MRTO4 MS4A1 MS4A14 MS4A2 MS4A3 MS4A5 MS4A6A MS4A7 MSANTD1 MSANTD2 MSANTD3 MSANTD4 MSANTD5 MSANTD7 MSC MSGN1 MSH2 MSH3 MSH4 MSH5
MSH6 MSI1 MSI2 MSL1 MSL2 MSL3 MSLN MSN MSR1 MSRA MSRB1 MSRB2 MSRB3 MSS51 MST1 MST1R MSTO1 MSX1 MSX2 MT1A MT1B MT1E MT1F MT1G MT1H
MT1HL1 MT1M MT1X MT2A MT3 MT4 MTA1 MTA2 MTA3 MTAP MTARC1 MTARC2 MTBP MTCL1 MTCL2 MTCL3 MTCP1 MTDH MTERF1 MTERF2 MTERF3 MTERF4 MTF1 MTF2 MTFMT
MTFP1 MTFR1 MTFR1L MTFR2 MTG1 MTG2 MTHFD1 MTHFD1L MTHFD2 MTHFD2L MTHFR MTHFS MTHFSD MTIF2 MTIF3 MTM1 MTMR1 MTMR10 MTMR11 MTMR12 MTMR14 MTMR2 MTMR3 MTMR4 MTMR6
MTMR7 MTMR8 MTMR9 MTNAP1 MTNR1B MTO1 MTOR MTPAP MTPN MTR MTRES1 MTREX MTRF1 MTRF1L MTRFR MTRR MTSS1 MTSS2 MTTP MTURN MTUS1 MTUS2 MTX2 MTX3 MUC1
MUC15 MUC19 MUC2 MUC20 MUC3A MUC5B MUC6 MUCL1 MUS81 MUSK MUSTN1 MUTYH MVB12A MVB12B MVD MVK MVP MX1 MX2 MXD1 MXD3 MXD4 MXI1 MXRA7 MYB
MYBBP1A MYBL1 MYBL2 MYBPC1 MYBPC2 MYBPC3 MYBPH MYBPHL MYC MYCBP MYCBP2 MYCBPAP MYCL MYCN MYCT1 MYD88 MYDGF MYEF2 MYF5 MYF6 MYG1 MYH1 MYH10 MYH11 MYH13
MYH14 MYH15 MYH2 MYH3 MYH4 MYH6 MYH7 MYH7B MYH8 MYH9 MYL1 MYL10 MYL11 MYL12A MYL12B MYL2 MYL3 MYL4 MYL5 MYL6 MYL6B MYL7 MYL9 MYLIP MYLK
MYLK2 MYMX MYNN MYO10 MYO15A MYO15B MYO16 MYO18A MYO18B MYO19 MYO1A MYO1B MYO1C MYO1D MYO1E MYO1F MYO1G MYO1H MYO3A MYO3B MYO5A MYO5B MYO5C MYO6 MYO7A
MYO7B MYO9A MYO9B MYOCD MYOCOS MYOD1 MYOF MYOG MYOM1 MYOM2 MYOM3 MYORG MYOT MYOZ1 MYOZ2 MYOZ3 MYPN MYPOP MYRFL MYRIP MYSM1 MYT1 MYT1L MYZAP MZF1
MZT1 MZT2A MZT2B N4BP1 N4BP2 N4BP2L1 N4BP2L2 N4BP3 NAA10 NAA11 NAA15 NAA16 NAA20 NAA25 NAA30 NAA35 NAA38 NAA40 NAA50 NAA60 NAA80 NAAA NAALAD2 NAALADL1 NAALADL2
NAB1 NAB2 NABP1 NABP2 NACA NACA2 NACAD NACC1 NACC2 NADK NADK2 NADSYN1 NAE1 NAF1 NAGA NAGK NAGLU NAGPA NAGS NAIF1 NAIP NALCN NAMPT NANOG NANOGNB
NANOGP8 NANOS1 NANOS2 NANOS3 NANP NANS NAP1L1 NAP1L2 NAP1L3 NAP1L4 NAP1L5 NAPA NAPB NAPEPLD NAPG NAPRT NARF NARS1 NARS2 NASP NAT1 NAT10 NAT14 NAT16 NAT2
NAT9 NATD1 NAV1 NAV2 NAV3 NAXD NBAS NBDY NBEA NBEAL1 NBEAL2 NBL1 NBN NBPF1 NBPF10 NBPF11 NBPF12 NBPF14 NBPF15 NBPF19 NBPF20 NBPF26 NBPF3 NBPF4 NBPF6
NBPF8 NBPF9 NBR1 NCALD NCAM1 NCAN NCAPD2 NCAPD3 NCAPG NCAPG2 NCAPH NCAPH2 NCBP1 NCBP2 NCBP2AS2 NCBP2L NCBP3 NCCRP1 NCDN NCEH1 NCF1 NCF2 NCF4 NCK1 NCK2
NCKAP5 NCKAP5L NCKIPSD NCLN NCOA1 NCOA2 NCOA3 NCOA4 NCOA5 NCOA6 NCOA7 NCOR1 NCOR2 NCS1 NCSTN NDC80 NDE1 NDEL1 NDN NDOR1 NDRG1 NDRG2 NDRG3 NDRG4 NDST1
NDST2 NDST3 NDST4 NDUFA10 NDUFA11 NDUFA12 NDUFA2 NDUFA3 NDUFA5 NDUFA6 NDUFA7 NDUFA8 NDUFA9 NDUFAB1 NDUFAF1 NDUFAF2 NDUFAF3 NDUFAF4 NDUFAF5 NDUFAF6 NDUFAF7 NDUFAF8 NDUFB1 NDUFB10 NDUFB11
NDUFB2 NDUFB4 NDUFB5 NDUFB6 NDUFB7 NDUFB9 NDUFC2 NDUFC2-KCTD14 NDUFS1 NDUFS2 NDUFS3 NDUFS4 NDUFS5 NDUFS6 NDUFS7 NDUFS8 NDUFV1 NDUFV2 NDUFV3 NEB NEBL NECAB1 NECAB2 NECAB3 NECAP1
NECAP2 NECTIN2 NECTIN3 NEDD1 NEDD4 NEDD4L NEDD8 NEDD8-MDP1 NEDD9 NEFH NEFL NEFM NEIL1 NEIL2 NEIL3 NEK1 NEK10 NEK11 NEK2 NEK3 NEK4 NEK5 NEK6 NEK7 NEK8
NEK9 NELFA NELFB NELFCD NELFE NELL2 NEMF NEMP2 NES NET1 NETO1 NEU1 NEU2 NEU3 NEU4 NEURL1 NEURL1B NEURL2 NEURL3 NEURL4 NEUROD1 NEUROD2 NEUROD4 NEUROD6 NEUROG1
NEUROG2 NEUROG3 NEXMIF NEXN NF1 NF2 NFASC NFAT5 NFATC1 NFATC2 NFATC2IP NFATC3 NFATC4 NFE2 NFE2L1 NFE2L2 NFE2L3 NFIA NFIB NFIC NFIL3 NFILZ NFIX NFKB1 NFKB2
NFKBIA NFKBIB NFKBID NFKBIE NFKBIL1 NFKBIZ NFRKB NFS1 NFU1 NFX1 NFYA NFYB NFYC NGB NGDN NGEF NGF NGFR NGLY1 NGRN NHEJ1 NHERF1 NHERF2 NHERF4 NHLH1
NHLH2 NHLRC1 NHLRC2 NHLRC3 NHLRC4 NHP2 NHS NHSL1 NHSL2 NHSL3 NIBAN1 NIBAN2 NIBAN3 NICN1 NID2 NIF3L1 NIFK NIN NINL NIP7 NIPAL3 NIPBL NIPSNAP1 NIPSNAP2 NIPSNAP3A
NIPSNAP3B NISCH NIT1 NIT2 NKAIN4 NKAP NKAPD1 NKAPL NKD1 NKD2 NKG7 NKIRAS1 NKIRAS2 NKRF NKTR NKX1-1 NKX1-2 NKX2-1 NKX2-2 NKX2-3 NKX2-4 NKX2-5 NKX2-6 NKX2-8 NKX3-1
NKX3-2 NKX6-1 NKX6-2 NKX6-3 NLE1 NLGN1 NLGN2 NLGN3 NLGN4X NLGN4Y NLK NLN NLRC3 NLRC4 NLRC5 NLRP1 NLRP10 NLRP11 NLRP12 NLRP13 NLRP14 NLRP2 NLRP2B NLRP3 NLRP4
NLRP5 NLRP6 NLRP7 NLRP8 NLRP9 NLRX1 NMD3 NME1 NME1-NME2 NME2 NME3 NME4 NME5 NME6 NME7 NME8 NME9 NMI NMNAT1 NMNAT2 NMNAT3 NMRAL1 NMRK1 NMRK2 NMT1
NMT2 NNAT NNMT NNT NOA1 NOAZFP NOB1 NOBOX NOC2L NOC3L NOC4L NOCT NOD1 NOD2 NODAL NOL10 NOL11 NOL12 NOL3 NOL4 NOL4L NOL6 NOL7 NOL8 NOL9
NOLC1 NOM1 NOMO1 NOMO2 NOMO3 NONO NOP10 NOP14 NOP16 NOP2 NOP53 NOP56 NOP58 NOP9 NOPCHAP1 NOS1 NOS1AP NOS2 NOS3 NOSIP NOSTRIN NOTCH2 NOTCH2NLA NOTCH2NLB NOTCH2NLC
NOTCH2NLR NOTCH3 NOTO NOTUM NOVA1 NOVA2 NOX1 NOXA1 NOXO1 NOXRED1 NPAP1 NPAS1 NPAS2 NPAS3 NPAS4 NPAT NPC2 NPDC1 NPEPL1 NPEPPS NPHP1 NPHP3 NPHP3-ACAD11 NPHP4 NPHS1
NPIPA1 NPIPA6 NPIPA7 NPIPA8 NPIPA9 NPIPB13 NPIPB2 NPIPB3 NPIPB4 NPIPB5 NPIPB8 NPL NPLOC4 NPM1 NPM2 NPM3 NPNT NPPA NPR2 NPR3 NPRL2 NPRL3 NPTN NPTX1 NPTXR
NPW NPY1R NQO1 NQO2 NR0B1 NR0B2 NR1D1 NR1D2 NR1H2 NR1H3 NR1H4 NR1I2 NR1I3 NR2C1 NR2C2 NR2C2AP NR2E1 NR2E3 NR2F1 NR2F2 NR2F6 NR3C1 NR3C2 NR4A1 NR4A2
NR4A3 NR5A1 NR5A2 NR6A1 NRAP NRARP NRAS NRBF2 NRBP1 NRBP2 NRDC NRDE2 NREP NRF1 NRG1 NRGN NRIP1 NRIP2 NRIP3 NRK NRL NRN1L NRP1 NRSN1 NRSN2
NRXN1 NRXN2 NRXN3 NSA2 NSD1 NSD2 NSD3 NSDHL NSF NSFL1C NSG2 NSL1 NSMAF NSMCE1 NSMCE2 NSMCE3 NSMCE4A NSMF NSRP1 NSUN2 NSUN3 NSUN4 NSUN5 NSUN6 NSUN7
NT5C NT5C1A NT5C1B NT5C1B-RDH14 NT5C2 NT5C3A NT5C3B NT5DC1 NT5DC2 NT5DC3 NT5DC4 NT5E NT5M NTAN1 NTAQ1 NTHL1 NTM NTMT1 NTMT2 NTN1 NTN4 NTN5 NTNG1 NTNG2 NTPCR
NTRK1 NTRK2 NTRK3 NUAK1 NUB1 NUBP1 NUBP2 NUBPL NUCB2 NUCKS1 NUCLEOLIN NUDC NUDCD1 NUDCD2 NUDCD3 NUDT1 NUDT10 NUDT11 NUDT12 NUDT13 NUDT14 NUDT15 NUDT16 NUDT16L1 NUDT17
NUDT18 NUDT19 NUDT2 NUDT21 NUDT22 NUDT3 NUDT4 NUDT4B NUDT5 NUDT6 NUDT7 NUDT8 NUDT9 NUF2 NUFIP1 NUFIP2 NUGGC NUMA1 NUMB NUMBL NUP107 NUP133 NUP153 NUP155 NUP160
NUP188 NUP205 NUP214 NUP35 NUP37 NUP42 NUP43 NUP50 NUP54 NUP58 NUP62 NUP62CL NUP85 NUP88 NUP93 NUP98 NUPR1 NUPR2 NUSAP1 NUTF2 NUTM1 NUTM2A NUTM2B NUTM2D NUTM2E
NUTM2F NUTM2G NVL NWD1 NWD2 NXF1 NXF2 NXF2B NXF3 NXN NXNL1 NXNL2 NXPE1 NXPE2 NXPE3 NXPE4 NXPH1 NXT1 NXT2 NYAP1 NYAP2 NYNRIN NYX OAF OARD1
OAS1 OAS2 OAS3 OASL OAT OAZ1 OAZ2 OAZ3 OBI1 OBSCN OBSL1 OCEL1 OCIAD1 OCIAD2 OCLN OCM OCM2 OCRL ODAD1 ODAD2 ODAD3 ODAD4 ODAM ODC1 ODF1
ODF2 ODF2L OFD1 OGA OGDH OGDHL OGFOD1 OGFOD2 OGFOD3 OGFR OGFRL1 OGG1 OGN OGT OIP5 OLA1 OLAH OLFM1 OLFM2 OLFM3 OLFML2A OLFML2B OLFML3 OLIG1 OLIG2
OLIG3 OLR1 OMA1 OMG OMP ONECUT1 ONECUT2 ONECUT3 OOEP OOSP1 OOSP2 OOSP4B OPA1 OPALIN OPCML OPHN1 OPLAH OPTN OR2T7 OR3A2 OR4N2 OR51E1 ORAI2 ORAI3 ORC1
ORC2 ORC3 ORC4 ORC5 ORC6 ORMDL2 OS9 OSBP OSBP2 OSBPL10 OSBPL11 OSBPL1A OSBPL2 OSBPL3 OSBPL5 OSBPL6 OSBPL7 OSBPL8 OSBPL9 OSCAR OSCP1 OSER1 OSGEP OSGEPL1 OSGIN1
OSGIN2 OSM OSMR OSR1 OSR2 OSTF1 OTC OTOA OTOF OTOG OTOGL OTP OTUB1 OTUB2 OTUD1 OTUD3 OTUD4 OTUD5 OTUD6A OTUD6B OTUD7A OTUD7B OTULIN OTX1 OTX2
OVCA2 OVCH2 OVOL1 OVOL2 OVOL3 OXCT1 OXCT2 OXLD1 OXNAD1 OXR1 OXSM OXSR1 OXTR P2RX5 P2RY8 P3H1 P3H2 P3H3 P3H4 P3R3URF P3R3URF-PIK3R3 P4HA1 P4HA2 P4HA3 P4HB
P4HTM PA2G4 PAAF1 PABIR1 PABIR2 PABIR3 PABPC1 PABPC1L PABPC1L2A PABPC1L2B PABPC3 PABPC4 PABPC4L PABPC5 PABPN1 PABPN1L PACRG PACRGL PACS1 PACS2 PACSIN1 PACSIN2 PACSIN3 PADI1 PADI2
PADI3 PADI4 PADI6 PAEP PAF1 PAFAH1B1 PAFAH1B2 PAFAH1B3 PAFAH2 PAG1 PAGE1 PAGE2 PAGE2B PAGE3 PAGE4 PAGE5 PAGR1 PAH PAICS PAIP1 PAIP2 PAIP2B PAK1 PAK1IP1 PAK2
PAK3 PAK4 PAK5 PAK6 PALB2 PALD1 PALLD PALM PALM2AKAP2 PALM3 PALMD PALS1 PALS2 PAM PAM16 PAMR1 PAN2 PAN3 PANK1 PANK2 PANK3 PANK4 PANO1 PAOX PAPLN
PAPOLA PAPOLB PAPOLG PAPSS1 PAPSS2 PAQR6 PAQR9 PARD3 PARD3B PARD6A PARD6B PARD6G PARG PARK7 PARL PARN PARP1 PARP10 PARP11 PARP12 PARP14 PARP15 PARP2 PARP3 PARP4
PARP6 PARP8 PARP9 PARPBP PARS2 PARVA PARVB PARVG PASD1 PASK PATJ PATL1 PATL2 PATZ1 PAWR PAX1 PAX2 PAX3 PAX4 PAX5 PAX6 PAX7 PAX8 PAX9 PAXBP1
PAXIP1 PAXX PBDC1 PBK PBLD PBOV1 PBRM1 PBX1 PBX2 PBX3 PBX4 PBXIP1 PC PCARE PCBD1 PCBD2 PCBP1 PCBP2 PCBP3 PCBP4 PCCA PCCB PCDH1 PCDH11Y PCDH15
PCDH17 PCDH18 PCDH19 PCDH7 PCDHA10 PCDHA11 PCDHB12 PCDHB15 PCDHB16 PCDHB2 PCDHB3 PCDHB5 PCDHB9 PCDHGA11 PCDHGC3 PCDHGC4 PCED1A PCED1B PCF11 PCGF1 PCGF2 PCGF3 PCGF5 PCGF6 PCID2
PCIF1 PCK1 PCK2 PCLAF PCLO PCM1 PCMT1 PCMTD1 PCMTD2 PCNA PCNP PCNT PCNX1 PCNX2 PCNX4 PCP2 PCP4 PCP4L1 PCSK1 PCSK2 PCSK4 PCSK5 PCSK6 PCSK7 PCSK9
PCTP PCYOX1 PCYOX1L PCYT1A PCYT1B PCYT2 PDAP1 PDC PDCD1 PDCD10 PDCD11 PDCD2 PDCD2L PDCD4 PDCD5 PDCD6 PDCD6IP PDCD7 PDCL PDCL2 PDCL3 PDE10A PDE11A PDE12 PDE1A
PDE1B PDE1C PDE2A PDE4A PDE4B PDE4C PDE4D PDE4DIP PDE5A PDE6A PDE6B PDE6C PDE6D PDE6G PDE6H PDE7A PDE7B PDE8A PDE8B PDE9A PDF PDGFA PDGFB PDGFD PDGFRA
PDGFRB PDHA1 PDHA2 PDHB PDHX PDIA2 PDIA3 PDIA4 PDIA5 PDIA6 PDIK1L PDILT PDK1 PDK2 PDK3 PDK4 PDLIM1 PDLIM2 PDLIM3 PDLIM4 PDLIM5 PDLIM7 PDP1 PDP2 PDPK1
PDPR PDRG1 PDS5A PDS5B PDSS1 PDSS2 PDX1 PDXDC1 PDXK PDXP PDZD11 PDZD2 PDZD4 PDZD7 PDZD8 PDZD9 PDZK1 PDZRN3 PDZRN4 PEA15 PEAK1 PEAK3 PEAR1 PEBP1 PEBP4
PECAM1 PECR PEF1 PEG10 PEG3 PELI1 PELI2 PELI3 PELO PELP1 PEPD PER1 PER2 PER3 PERCC1 PERM1 PES1 PET100 PET117 PEX1 PEX10 PEX11A PEX12 PEX13 PEX16
PEX19 PEX2 PEX26 PEX39 PEX5 PEX5L PEX6 PEX7 PFAS PFDN1 PFDN2 PFDN4 PFDN5 PFDN6 PFKFB1 PFKFB2 PFKFB3 PFKFB4 PFKL PFKM PFKP PFN1 PFN2 PFN3 PFN4
PGA3 PGA4 PGA5 PGAM1 PGAM2 PGAM4 PGAM5 PGAP1 PGAP2 PGAP3 PGAP6 PGBD1 PGBD2 PGBD4 PGBD5 PGBDF PGC PGCKA1 PGD PGGHG PGGT1B PGK1 PGK2 PGLS PGLYRP2
PGM1 PGM2 PGM2L1 PGM3 PGM5 PGP PGPEP1 PGPEP1L PGR PGRMC2 PGS1 PHACTR1 PHACTR2 PHACTR3 PHACTR4 PHAF1 PHAX PHB1 PHB2 PHC1 PHC2 PHC3 PHETA1 PHETA2 PHEX
PHF1 PHF10 PHF11 PHF12 PHF13 PHF14 PHF19 PHF2 PHF20 PHF20L1 PHF21A PHF21B PHF23 PHF24 PHF3 PHF5A PHF6 PHF7 PHF8 PHGDH PHGR1 PHIP PHKA1 PHKA2 PHKB
PHKG1 PHKG2 PHLDA1 PHLDA2 PHLDA3 PHLDB1 PHLDB2 PHLDB3 PHLPP1 PHLPP2 PHOSPHO1 PHOSPHO2 PHOX2A PHOX2B PHPT1 PHRF1 PHYH PHYHD1 PHYHIP PHYHIPL PHYKPL PI4K2A PI4K2B PI4KA PI4KB
PIANP PIAS1 PIAS2 PIAS3 PIAS4 PIBF1 PICALM PICK1 PID1 PIDD1 PIERCE1 PIERCE2 PIEZO1 PIEZO2 PIF1 PIGA PIGBOS1 PIGG PIGH PIGK PIGL PIGN PIGP PIGQ PIGT
PIGX PIGZ PIH1D1 PIH1D2 PIK3AP1 PIK3C2A PIK3C2B PIK3C2G PIK3C3 PIK3CA PIK3CB PIK3CD PIK3CG PIK3IP1 PIK3R1 PIK3R2 PIK3R3 PIK3R4 PIK3R5 PIK3R6 PIKFYVE PILRB PIM1 PIM2 PIM3
PIMREG PIN1 PIN4 PINK1 PINLYP PINX1 PIP4K2A PIP4K2B PIP4K2C PIP4P1 PIP4P2 PIP5K1A PIP5K1B PIP5K1C PIP5KL1 PIPOX PIR PISD PITHD1 PITPNA PITPNB PITPNC1 PITPNM1 PITPNM2 PITPNM3
PITRM1 PITX1 PITX2 PITX3 PIWIL1 PIWIL2 PIWIL3 PIWIL4 PJA1 PJA2 PJVK PKD1 PKD1L2 PKD2L1 PKD2L2 PKHD1 PKIA PKIB PKIG PKLR PKM PKMYT1 PKN1 PKN2 PKN3
PKNOX1 PKNOX2 PKP1 PKP2 PKP3 PKP4 PLA1A PLA2G15 PLA2G1B PLA2G2A PLA2G2F PLA2G4A PLA2G4B PLA2G4C PLA2G4D PLA2G4E PLA2G4F PLA2G6 PLAA PLAAT3 PLAAT4 PLAAT5 PLAC8 PLAC8L1 PLAC9
PLAG1 PLAGL1 PLAGL2 PLAU PLAUR PLB1 PLBD1 PLBD2 PLCB1 PLCB2 PLCB3 PLCB4 PLCD1 PLCD3 PLCD4 PLCE1 PLCG1 PLCG2 PLCH1 PLCH2 PLCL1 PLCL2 PLCXD1 PLCXD2 PLCXD3
PLCZ1 PLD1 PLD2 PLD3 PLD4 PLD5 PLEC PLEK PLEK2 PLEKHA1 PLEKHA2 PLEKHA3 PLEKHA4 PLEKHA5 PLEKHA6 PLEKHA7 PLEKHA8 PLEKHB1 PLEKHB2 PLEKHD1 PLEKHF1 PLEKHF2 PLEKHG1 PLEKHG2 PLEKHG3
PLEKHG4 PLEKHG4B PLEKHG5 PLEKHG6 PLEKHG7 PLEKHH1 PLEKHH2 PLEKHH3 PLEKHJ1 PLEKHM1 PLEKHM2 PLEKHM3 PLEKHN1 PLEKHO1 PLEKHO2 PLEKHS1 PLG PLIN1 PLIN2 PLIN3 PLIN4 PLIN5 PLK1 PLK2 PLK3
PLK4 PLK5 PLOD1 PLOD2 PLOD3 PLPBP PLPP7 PLPPR2 PLRG1 PLS1 PLS3 PLSCR1 PLSCR2 PLSCR3 PLSCR4 PLTP PLVAP PLXDC1 PLXNA1 PLXNA4 PLXNB2 PLXNB3 PLXNC1 PLXND1 PM20D2
PMAIP1 PMEL PMEPA1 PMF1 PMF1-BGLAP PMFBP1 PML PMM1 PMM2 PMP2 PMP22 PMPCA PMPCB PMS1 PMS2 PMVK PNCK PNISR PNKD PNKP PNLIPRP2 PNMA1 PNMA2 PNMA3 PNMA5
PNMA6A PNMA6E PNMA6F PNMA8A PNMA8B PNMA8C PNMT PNN PNO1 PNOC PNP PNPLA1 PNPLA2 PNPLA3 PNPLA4 PNPLA5 PNPLA6 PNPLA8 PNPO PNPT1 PNRC1 PNRC2 POC1A POC1B POC1B-GALNT4
POC5 PODN PODNL1 POF1B POFUT1 POFUT2 POFUT3 POFUT4 POGK POGLUT1 POGLUT2 POGLUT3 POGZ POLA1 POLA2 POLB POLD1 POLD2 POLD3 POLD4 POLDIP2 POLDIP3 POLE POLE2 POLE3
POLE4 POLG POLG2 POLGARF POLH POLI POLK POLL POLM POLN POLQ POLR1A POLR1B POLR1C POLR1D POLR1E POLR1F POLR1G POLR1H POLR2A POLR2B POLR2C POLR2D POLR2E POLR2F
POLR2G POLR2H POLR2I POLR2J POLR2J2 POLR2J3 POLR2J3-UPK3BL2 POLR2K POLR2L POLR2M POLR3A POLR3B POLR3C POLR3D POLR3E POLR3F POLR3G POLR3GL POLR3H POLR3K POLRMT POM121 POM121C POM121L12 POM121L2
POMGNT2 POMK POMP POMT1 POMT2 POMZP3 PON2 POP1 POP4 POP5 POP7 POPDC3 POR POT1 POTEA POTEB POTEB2 POTEB3 POTEC POTED POTEE POTEF POTEG POTEH POTEI
POTEJ POTEM POU1F1 POU2AF1 POU2AF2 POU2AF3 POU2F1 POU2F2 POU2F3 POU3F1 POU3F2 POU3F3 POU3F4 POU4F1 POU4F2 POU4F3 POU5F1 POU5F1B POU5F2 POU6F1 POU6F2 PP2D1 PPA1 PPA2 PPAN
PPAN-P2RY11 PPARA PPARD PPARG PPARGC1A PPARGC1B PPAT PPCDC PPCS PPDPF PPDPFL PPEF1 PPEF2 PPFIA1 PPFIA2 PPFIA3 PPFIA4 PPFIBP1 PPFIBP2 PPHLN1 PPIA PPIAL4A PPIAL4C PPIAL4D PPIAL4E
PPIAL4F PPIAL4G PPIAL4H PPIB PPIC PPID PPIE PPIF PPIG PPIH PPIL1 PPIL2 PPIL3 PPIL4 PPIL6 PPIP5K1 PPIP5K2 PPL PPM1A PPM1B PPM1D PPM1E PPM1F PPM1G PPM1H
PPM1J PPM1K PPM1L PPM1M PPM1N PPME1 PPOX PPP1CA PPP1CB PPP1CC PPP1R10 PPP1R11 PPP1R12A PPP1R12B PPP1R12C PPP1R13B PPP1R13L PPP1R14A PPP1R14B PPP1R14C PPP1R14D PPP1R15A PPP1R15B PPP1R16A PPP1R16B
PPP1R17 PPP1R18 PPP1R1A PPP1R1B PPP1R1C PPP1R2 PPP1R21 PPP1R26 PPP1R27 PPP1R2B PPP1R2C PPP1R35 PPP1R36 PPP1R37 PPP1R3A PPP1R3B PPP1R3C PPP1R3D PPP1R3E PPP1R3F PPP1R3G PPP1R42 PPP1R7 PPP1R8 PPP1R9A
PPP1R9B PPP2CA PPP2CB PPP2R1A PPP2R1B PPP2R2A PPP2R2B PPP2R2C PPP2R2D PPP2R3A PPP2R3B PPP2R3C PPP2R5A PPP2R5B PPP2R5C PPP2R5D PPP2R5E PPP3CA PPP3CB PPP3CC PPP3R1 PPP3R2 PPP4C PPP4R1 PPP4R2
PPP4R3A PPP4R3B PPP4R3C PPP4R4 PPP5C PPP6C PPP6R1 PPP6R2 PPP6R3 PPRC1 PPT1 PPT2 PPTC7 PPWD1 PPY PQBP1 PRAC1 PRAC2 PRAG1 PRAM1 PRAME PRAMEF1 PRAMEF10 PRAMEF11 PRAMEF12
PRAMEF13 PRAMEF14 PRAMEF15 PRAMEF17 PRAMEF18 PRAMEF19 PRAMEF2 PRAMEF20 PRAMEF25 PRAMEF26 PRAMEF27 PRAMEF33 PRAMEF4 PRAMEF5 PRAMEF6 PRAMEF7 PRAMEF8 PRAMEF9 PRC1 PRCC PRCD PRCP PRDM1 PRDM10 PRDM11
PRDM12 PRDM13 PRDM14 PRDM15 PRDM16 PRDM2 PRDM4 PRDM5 PRDM6 PRDM7 PRDM8 PRDM9 PRDX1 PRDX2 PRDX3 PRDX4 PRDX5 PRDX6 PREB PRELID1 PRELID2 PRELID3A PRELID3B PREP PREPL
PREX1 PREX2 PRF1 PRH1 PRH1-PRR4 PRICKLE1 PRICKLE2 PRICKLE3 PRICKLE4 PRIM1 PRIM2 PRIMPOL PRKAA1 PRKAB1 PRKAB2 PRKACA PRKACB PRKACG PRKAG1 PRKAG2 PRKAG3 PRKAR1A PRKAR1B PRKAR2A PRKAR2B
PRKCA PRKCB PRKCD PRKCE PRKCG PRKCH PRKCI PRKCQ PRKCSH PRKCZ PRKD1 PRKD2 PRKD3 PRKDC PRKG1 PRKG2 PRKN PRKRA PRKRIP1 PRKX PRLR PRM1 PRM2 PRM3 PRMT1
PRMT2 PRMT2IP PRMT3 PRMT5 PRMT6 PRMT7 PRMT8 PRMT9 PROB1 PROC PROCA1 PROCR PRODH PRODH2 PROM1 PROP1 PRORP PROS1 PROSER1 PROSER2 PROSER3 PROX1 PROX2 PRP4K PRPF18
PRPF19 PRPF3 PRPF31 PRPF38A PRPF38B PRPF39 PRPF4 PRPF40A PRPF40B PRPF6 PRPF8 PRPH PRPS1 PRPS1L1 PRPS2 PRPSAP1 PRPSAP2 PRR11 PRR12 PRR13 PRR14 PRR14L PRR15 PRR15L PRR16
PRR18 PRR19 PRR20A PRR20B PRR20C PRR20D PRR20E PRR20G PRR22 PRR23A PRR23B PRR23C PRR23D1 PRR23D2 PRR23E PRR29 PRR3 PRR30 PRR32 PRR33 PRR35 PRR36 PRR5 PRR5-ARHGAP8 PRR5L
PRR7 PRR9 PRRC1 PRRC2A PRRC2B PRRC2C PRRG1 PRRG2 PRRG3 PRRT1 PRRT2 PRRT3 PRRT4 PRRX1 PRRX2 PRSS1 PRSS16 PRSS21 PRSS23 PRSS3 PRSS41 PRSS50 PRSS51 PRSS54 PRSS55
PRSS56 PRTFDC1 PRTG PRTN3 PRUNE1 PRUNE2 PRX PRXL2A PRXL2B PRXL2C PRY PRY2 PSAP PSAT1 PSCA PSD PSD2 PSD3 PSD4 PSEN1 PSG1 PSG11 PSG2 PSG4 PSG6
PSG7 PSG8 PSIP1 PSMA1 PSMA2 PSMA3 PSMA4 PSMA5 PSMA6 PSMA7 PSMA8 PSMB1 PSMB10 PSMB11 PSMB2 PSMB3 PSMB4 PSMB5 PSMB6 PSMB7 PSMB8 PSMB9 PSMC1 PSMC2 PSMC3
PSMC3IP PSMC4 PSMC5 PSMC6 PSMD1 PSMD10 PSMD11 PSMD12 PSMD13 PSMD14 PSMD2 PSMD3 PSMD4 PSMD5 PSMD6 PSMD7 PSMD8 PSMD9 PSME1 PSME2 PSME3 PSME3IP1 PSME4 PSMF1 PSMG1
PSMG2 PSMG3 PSMG4 PSORS1C1 PSPC1 PSPH PSRC1 PSTK PSTPIP1 PSTPIP2 PTAR1 PTBP1 PTBP2 PTBP3 PTCD1 PTCD2 PTCD3 PTCH1 PTCH2 PTCHD1 PTEN PTER PTF1A PTGDS PTGES2
PTGES3 PTGES3L PTGES3L-AARSD1 PTGIR PTGR1 PTGR2 PTGR3 PTGS1 PTGS2 PTH1R PTK2 PTK2B PTK6 PTK7 PTMA PTMS PTOV1 PTP4A1 PTP4A2 PTP4A3 PTPA PTPDC1 PTPMT1 PTPN11 PTPN12
PTPN13 PTPN14 PTPN18 PTPN2 PTPN20 PTPN21 PTPN22 PTPN23 PTPN3 PTPN4 PTPN5 PTPN6 PTPN7 PTPN9 PTPRA PTPRB PTPRC PTPRCAP PTPRD PTPRE PTPRF PTPRK PTPRM PTPRN PTPRN2
PTPRO PTPRQ PTPRR PTPRT PTRH1 PTRHD1 PTS PTTG1 PTTG1IP PTTG2 PTX4 PUDP PUF60 PUM1 PUM2 PUM3 PURA PURB PURG PUS1 PUS10 PUS3 PUS7 PUS7L PUSL1
PVALB PVALEF PVR PWP1 PWP2 PWWP2A PWWP2B PWWP3A PWWP3B PWWP4 PXDC1 PXDN PXDNL PXK PXMP2 PXMP4 PXN PXT1 PXYLP1 PYCARD PYCR1 PYCR2 PYCR3 PYDC1 PYDC2
PYDC5 PYGB PYGL PYGM PYGO1 PYGO2 PYHIN1 PYM1 PYROXD1 PYROXD2 PYURF QARS1 QDPR QKI QNG1 QPCT QPCTL QPRT QRICH1 QRICH2 QRSL1 QSER1 QSOX1 QSOX2 QTGAL
QTMAN QTRT1 QTRT2 R3HCC1 R3HCC1L R3HDM1 R3HDM2 R3HDM4 RAB10 RAB11A RAB11B RAB11FIP1 RAB11FIP2 RAB11FIP3 RAB11FIP4 RAB11FIP5 RAB12 RAB13 RAB14 RAB15 RAB17 RAB18 RAB19 RAB1A RAB1B
RAB20 RAB21 RAB22A RAB23 RAB24 RAB25 RAB26 RAB27A RAB27B RAB28 RAB29 RAB2A RAB2B RAB30 RAB31 RAB32 RAB33A RAB33B RAB34 RAB35 RAB36 RAB37 RAB38 RAB39A RAB39B
RAB3A RAB3B RAB3C RAB3D RAB3GAP1 RAB3GAP2 RAB3IL1 RAB3IP RAB40A RAB40AL RAB40B RAB40C RAB41 RAB42 RAB43 RAB44 RAB4A RAB4B RAB5A RAB5B RAB5C RAB6A RAB6B RAB6C RAB6D
RAB7A RAB7B RAB8A RAB8B RAB9A RAB9B RABEP1 RABEP2 RABEPK RABGAP1 RABGAP1L RABGEF1 RABGGTA RABGGTB RABIF RABL2A RABL2B RABL3 RABL6 RAC1 RAC2 RAC3 RACGAP1 RACK1 RAD1
RAD17 RAD18 RAD21 RAD21L1 RAD23A RAD23B RAD50 RAD51 RAD51AP1 RAD51AP2 RAD51B RAD51C RAD51D RAD52 RAD54B RAD54L RAD54L2 RAD9A RAD9B RADIL RADX RAE1 RAET1E RAF1 RAG1
RAG2 RAI1 RAI14 RAI2 RALA RALB RALBP1 RALGAPA1 RALGAPA2 RALGAPB RALGDS RALGPS1 RALGPS2 RALY RALYL RAMAC RAMACL RAMP2 RAN RANBP1 RANBP10 RANBP17 RANBP2 RANBP3 RANBP3L
RANBP6 RANBP9 RANGAP1 RANGRF RAP1A RAP1B RAP1GAP RAP1GAP2 RAP1GDS1 RAP2A RAP2B RAP2C RAPGEF1 RAPGEF2 RAPGEF3 RAPGEF4 RAPGEF5 RAPGEF6 RAPGEFL1 RAPH1 RAPSN RARA RARB RARG RARRES1
RARS1 RARS2 RASA1 RASA2 RASA3 RASA4 RASA4B RASAL1 RASAL2 RASAL3 RASD1 RASD2 RASEF RASGEF1A RASGEF1B RASGEF1C RASGRF1 RASGRF2 RASGRP1 RASGRP2 RASGRP3 RASGRP4 RASIP1 RASL10A RASL10B
RASL11A RASL11B RASL12 RASSF1 RASSF10 RASSF2 RASSF3 RASSF4 RASSF5 RASSF6 RASSF7 RASSF8 RASSF9 RAVER1 RAVER2 RAX RAX2 RB1 RB1CC1 RBAK RBAK-RBAKDN RBBP4 RBBP5 RBBP6 RBBP7
RBBP8 RBBP8NL RBBP9 RBCK1 RBFA RBFOX1 RBFOX2 RBFOX3 RBIS RBKS RBL1 RBL2 RBM10 RBM11 RBM12 RBM12B RBM14 RBM14-RBM4 RBM15 RBM15B RBM17 RBM18 RBM19 RBM20 RBM22
RBM23 RBM24 RBM25 RBM26 RBM27 RBM27-POU4F3 RBM28 RBM3 RBM33 RBM34 RBM38 RBM39 RBM4 RBM41 RBM42 RBM43 RBM44 RBM45 RBM46 RBM47 RBM48 RBM4B RBM5 RBM6 RBM7
RBM8A RBMS1 RBMS2 RBMS3 RBMX RBMX2 RBMXL1 RBMXL2 RBMXL3 RBMY1A1 RBMY1B RBMY1D RBMY1E RBMY1F RBMY1J RBP1 RBP2 RBP4 RBP5 RBP7 RBPJ RBPJL RBPMS RBPMS2 RBSN
RBX1 RC3H1 RC3H2 RCAN1 RCAN2 RCAN3 RCBTB1 RCBTB2 RCC1 RCC1L RCC2 RCCD1 RCHY1 RCL1 RCN1 RCN2 RCN3 RCOR1 RCOR2 RCOR3 RCSD1 RCVRN RD3 RD3L RDH10
RDH11 RDH12 RDH13 RDH14 RDH5 RDH8 RDM1 RDX REC114 REC8 RECQL RECQL4 RECQL5 REDIC1 REEP1 REG1B REL RELA RELB RELCH RELL2 RELT REM1 REM2 REN
RENBP REP15 REPIN1 REPS1 REPS2 RERE RERG RERGL RESF1 RESP18 REST RET RETREG1 RETREG2 RETSAT REV1 REV3L REX1BD REXO1 REXO2 REXO4 REXO5 RFC1 RFC2 RFC3
RFC4 RFC5 RFESD RFFL RFK RFLNA RFLNB RFNG RFPL1 RFPL2 RFPL3 RFPL4A RFPL4AL1 RFPL4B RFTN1 RFTN2 RFWD3 RFX1 RFX2 RFX3 RFX4 RFX5 RFX6 RFX7 RFX8
RFXANK RFXAP RGCC RGL1 RGL2 RGL3 RGL4 RGMA RGMB RGN RGP1 RGPD1 RGPD2 RGPD3 RGPD4 RGPD5 RGPD6 RGPD8 RGR RGS1 RGS10 RGS11 RGS12 RGS13 RGS14
RGS16 RGS17 RGS18 RGS19 RGS2 RGS20 RGS21 RGS22 RGS3 RGS4 RGS5 RGS6 RGS7 RGS7BP RGS8 RGS9 RGSL1 RHBDD1 RHBDF1 RHBDF2 RHCE RHEB RHEBL1 RHNO1 RHOA
RHOB RHOBTB1 RHOBTB2 RHOBTB3 RHOC RHOD RHOF RHOG RHOH RHOJ RHOQ RHOT1 RHOT2 RHOU RHOV RHOXF1 RHOXF1P3 RHOXF2 RHOXF2B RHPN1 RHPN2 RIBC1 RIBC2 RIC1 RIC3
RIC8A RIC8B RICTOR RIDA RIF1 RIGI RIIAD1 RILP RILPL1 RILPL2 RIMBP2 RIMBP3 RIMBP3B RIMBP3C RIMKLA RIMKLB RIMOC1 RIMS1 RIMS2 RIMS3 RIMS4 RIN1 RIN2 RIN3 RING1
RINL RINT1 RIOK1 RIOK2 RIOK3 RIOX1 RIOX2 RIPK1 RIPK2 RIPK3 RIPK4 RIPOR1 RIPOR2 RIPOR3 RIPPLY1 RIPPLY2 RIPPLY3 RIT1 RIT2 RITA1 RLBP1 RLF RLIG1 RLIM RLN2
RMC1 RMDN1 RMDN2 RMDN3 RMI1 RMI2 RMND1 RMND5A RMND5B RMP24 RMP64 RNASE1 RNASEH1 RNASEH2A RNASEH2B RNASEH2C RNASEK RNASEL RNASET2 RND1 RND2 RND3 RNF10 RNF103-CHMP3 RNF11
RNF111 RNF112 RNF113A RNF113B RNF114 RNF115 RNF123 RNF125 RNF126 RNF13 RNF135 RNF138 RNF139 RNF14 RNF141 RNF144A RNF146 RNF148 RNF150 RNF151 RNF152 RNF157 RNF166 RNF167 RNF168
RNF169 RNF17 RNF180 RNF181 RNF182 RNF187 RNF19A RNF2 RNF20 RNF207 RNF208 RNF212 RNF212B RNF213 RNF214 RNF215 RNF216 RNF217 RNF220 RNF224 RNF227 RNF25 RNF31 RNF32 RNF34
RNF38 RNF39 RNF4 RNF40 RNF41 RNF44 RNF6 RNF7 RNF8 RNFT2 RNGTT RNH1 RNMT RNPC3 RNPEP RNPEPL1 RNPS1 RO60 ROBO1 ROBO2 ROBO3 ROCK1 ROCK2 ROGDI ROM1
ROMO1 ROPN1 ROPN1B ROPN1L ROR1 RORA RORB RORC ROS1 RP1 RP1L1 RP2 RP9 RPA1 RPA2 RPA3 RPA4 RPAIN RPAP1 RPAP3 RPE RPE65 RPEL1 RPF1 RPF2
RPGR RPGRIP1 RPGRIP1L RPH3A RPH3AL RPIA RPL10 RPL10A RPL10L RPL11 RPL12 RPL13 RPL13A RPL14 RPL15 RPL17 RPL17-C18orf32 RPL18 RPL18A RPL19 RPL21 RPL22 RPL22L1 RPL23 RPL23A
RPL24 RPL26 RPL26L1 RPL27 RPL27A RPL28 RPL29 RPL3 RPL30 RPL31 RPL32 RPL34 RPL35 RPL35A RPL36 RPL36A RPL36A-HNRNPH2 RPL36AL RPL37 RPL37A RPL38 RPL39 RPL39L RPL3L RPL4
RPL41 RPL5 RPL6 RPL7 RPL7A RPL7L1 RPL8 RPL9 RPLP0 RPLP1 RPLP2 RPN2 RPP14 RPP21 RPP25 RPP25L RPP30 RPP38 RPP40 RPRD1A RPRD1B RPRD2 RPS10 RPS10-NUDT3 RPS11
RPS12 RPS13 RPS14 RPS15 RPS15A RPS16 RPS17 RPS18 RPS19 RPS19BP1 RPS2 RPS20 RPS21 RPS23 RPS24 RPS25 RPS26 RPS27 RPS27A RPS27L RPS28 RPS29 RPS3 RPS3A RPS4X
RPS4Y1 RPS4Y2 RPS5 RPS6 RPS6KA1 RPS6KA2 RPS6KA3 RPS6KA4 RPS6KA5 RPS6KA6 RPS6KB1 RPS6KB2 RPS6KC1 RPS6KL1 RPS7 RPS8 RPS9 RPSA RPSA2 RPTN RPTOR RPUSD1 RPUSD2 RPUSD3 RPUSD4
RRAD RRAGA RRAGB RRAGC RRAGD RRAS RRAS2 RRBP1 RREB1 RRM1 RRM2B RRN3 RRP1 RRP12 RRP15 RRP1B RRP36 RRP7A RRP8 RRP9 RRS1 RSAD1 RSAD2 RSBN1 RSBN1L
RSC1A1 RSF1 RSKR RSL1D1 RSL24D1 RSPH1 RSPH10B RSPH10B2 RSPH14 RSPH3 RSPH4A RSPH6A RSPH9 RSPO1 RSPO2 RSPRY1 RSRC1 RSRC2 RSRP1 RSU1 RTBDN RTCA RTCB RTEL1 RTF1
RTF2 RTKN RTKN2 RTL10 RTL3 RTL4 RTL5 RTL6 RTL8A RTL8B RTL8C RTL9 RTN3 RTN4 RTN4IP1 RTN4RL1 RTN4RL2 RTRAF RTTN RUBCN RUBCNL RUFY1 RUFY2 RUFY3 RUFY4
RUMY1 RUMY2 RUMY3 RUMY4 RUNDC1 RUNDC3A RUNDC3B RUNX1 RUNX1T1 RUNX2 RUNX3 RUSC1 RUSC2 RUSF1 RUVBL1 RUVBL2 RWDD1 RWDD2A RWDD2B RWDD3 RWDD4 RXRA RXRB RXRG RXYLT1
RYBP RYR2 RYR3 S100A1 S100A11 S100A12 S100A13 S100A14 S100A16 S100A2 S100A3 S100A4 S100A5 S100A6 S100A7 S100A7A S100A8 S100A9 S100B S100G S100P S100PBP S100Z S1PR5 SAAL1
SAC3D1 SACK1A SACK1B SACK1C SACK1D SACK1E SACK1F SACK1G SACK1H SACM1L SACS SAE1 SAFB SAFB2 SAG SAGE1 SALL1 SALL2 SALL3 SALL4 SAMD1 SAMD10 SAMD11 SAMD12 SAMD13
SAMD14 SAMD15 SAMD3 SAMD4A SAMD4B SAMD5 SAMD7 SAMD9 SAMD9L SAMHD1 SAMM50 SAMSN1 SAMTOR SANBR SAP130 SAP18 SAP25 SAP30 SAP30BP SAP30L SAPCD1 SAPCD2 SAR1A SAR1B SARAF
SARDH SARM1 SARNP SARS1 SARS2 SART1 SART3 SASH1 SASH3 SASS6 SAT1 SAT2 SATB1 SATB2 SATL1 SAV1 SAXO1 SAXO2 SAXO3 SAXO4 SAXO5 SAXO6 SBDS SBF1 SBF2
SBK3 SBNO1 SBNO2 SBSN SCAF1 SCAF11 SCAF4 SCAF8 SCAI SCAMP1 SCAMP4 SCAMP5 SCAND1 SCAND3 SCAPER SCARA5 SCARB1 SCEL SCFD1 SCFD2 SCG3 SCGB1A1 SCGB3A2 SCGN SCHIP1
SCIN SCLT1 SCLY SCMH1 SCML1 SCML2 SCML4 SCN1A SCN1B SCN5A SCN7A SCN8A SCNM1 SCNN1B SCNN1D SCOC SCP2 SCP2D1 SCPEP1 SCRIB SCRN1 SCRN2 SCRN3 SCRT1 SCRT2
SCUBE1 SCUBE2 SCX SCYGR1 SCYGR10 SCYGR2 SCYGR3 SCYGR4 SCYGR5 SCYGR6 SCYGR7 SCYGR8 SCYL1 SCYL2 SCYL3 SDAD1 SDC1 SDCBP SDCBP2 SDCCAG8 SDE2 SDF2 SDF2L1 SDF4 SDHA
SDHAF1 SDHAF2 SDHAF3 SDHAF4 SDHB SDHC SDHD SDK1 SDR39U1 SDR42E1 SDR42E2 SDR9C7 SDS SDSL SEBOX SEC11A SEC13 SEC14L1 SEC14L2 SEC14L3 SEC14L4 SEC14L5 SEC14L6 SEC16A SEC16B

Gene class: Predicted intracellular proteins
